ACADM
Homo sapiens, miEAA, NPInter mature

microRNAs (104):
hsa-miR-100-3p, hsa-miR-105-3p, hsa-miR-106a-3p, hsa-miR-106b-3p, hsa-miR-1226-3p, hsa-miR-124-3p, hsa-miR-1251-5p, hsa-miR-1263, hsa-miR-129-2-3p, hsa-miR-1297, hsa-miR-1298-5p, hsa-miR-132-3p, hsa-miR-133a-3p, hsa-miR-133b, hsa-miR-136-3p, hsa-miR-150-3p, hsa-miR-154-3p, hsa-miR-16-2-3p, hsa-miR-17-3p, hsa-miR-193a-3p, hsa-miR-195-3p, hsa-miR-199a-3p, hsa-miR-199b-3p, hsa-miR-202-3p, hsa-miR-203a-3p,
hsa-miR-20a-3p, hsa-miR-20b-3p, hsa-miR-2113, hsa-miR-212-3p, hsa-miR-22-3p, hsa-miR-221-3p, hsa-miR-222-3p, hsa-miR-2355-5p, hsa-miR-26a-2-3p, hsa-miR-26b-3p, hsa-miR-29a-3p, hsa-miR-31-3p, hsa-miR-3120-3p, hsa-miR-3121-3p, hsa-miR-3129-5p, hsa-miR-3140-3p, hsa-miR-3144-3p, hsa-miR-3163, hsa-miR-32-3p, hsa-miR-325, hsa-miR-326, hsa-miR-330-3p, hsa-miR-331-3p, hsa-miR-338-3p, hsa-miR-369-3p,
hsa-miR-374a-3p, hsa-miR-374b-3p, hsa-miR-380-3p, hsa-miR-4264, hsa-miR-4267, hsa-miR-4268, hsa-miR-4277, hsa-miR-4279, hsa-miR-450b-3p, hsa-miR-452-3p, hsa-miR-466, hsa-miR-499a-3p, hsa-miR-501-3p, hsa-miR-502-3p, hsa-miR-506-3p, hsa-miR-508-3p, hsa-miR-511-5p, hsa-miR-515-3p, hsa-miR-518c-3p, hsa-miR-519d-3p, hsa-miR-519e-3p, hsa-miR-520d-3p, hsa-miR-526b-3p, hsa-miR-532-3p, hsa-miR-544a,
hsa-miR-545-3p, hsa-miR-548a-5p, hsa-miR-548b-3p, hsa-miR-548c-3p, hsa-miR-548d-3p, hsa-miR-548h-5p, hsa-miR-548i, hsa-miR-548j-5p, hsa-miR-548w, hsa-miR-548x-3p, hsa-miR-551b-3p, hsa-miR-559, hsa-miR-569, hsa-miR-570-3p, hsa-miR-592, hsa-miR-596, hsa-miR-599, hsa-miR-629-3p, hsa-miR-633, hsa-miR-634, hsa-miR-646, hsa-miR-653-5p, hsa-miR-670-5p, hsa-miR-766-3p, hsa-miR-889-3p,
hsa-miR-891b, hsa-miR-9-3p, hsa-miR-93-3p, hsa-miR-936
